Organism: Saccharomyces cerevisiae S288C
Source: Gene Ontology annotations
Aspect: biological process
Evidence codes: IMP mutant phenotype

Genes annotated directly (2):
- CDC3 (septin CDC3): involved in, IMP PMID:12429908
- RTS1 (protein phosphatase 2A regulatory subunit RTS1): involved in, IMP PMID:12636916

GO term: septin ring disassembly
The controlled breakdown of a septin ring.
Identifier: GO:0031107
Parent terms: is a septin ring organization; is a organelle disassembly
